Organism: Caenorhabditis elegans
Source: WormEnrichr library RNAi Phenotypes WormBase 2018
Set type: genes associated with a phenotype

Genes (196):
age-1, air-1, air-2, akt-1, akt-2, amph-1, apr-1, arx-1, aspm-1, atp-3, B0511.6, baf-1, bir-1, C17G10.13, cacn-1, capg-1, cdc-14, cdc-42, cdk-1, cgef-1, cgh-1, chc-1, chin-1, cmd-1, cogc-6,
col-64, cpar-1, csn-3, csr-1, cul-2, cul-3, daf-18, daf-2, dapk-1, dcn-1, dhc-1, dlg-1, dnc-1, dnc-2, drh-3, dsh-2, egl-45, ego-1, eif-2Bdelta, eif-3.B, eif-3.F, ekl-1, emb-27, emb-30, emb-8,
F53F4.11, F57B9.3, F58A4.6, fasn-1, frk-1, ftt-2, fzy-1, gld-1, glp-1, gna-2, gpr-1, gpr-2, gsk-3, hcp-1, hcp-2, hcp-3, hcp-4, hda-1, him-3, hmp-1, hmp-2, hmr-1, hop-1, hpr-9, ifg-1,
ima-2, imb-1, inf-1, ins-7, inx-8, inx-9, kbp-2, klc-2, knl-1, knl-3, let-413, let-60, let-70, lin-13, lin-26, lin-5, lit-1, lmn-1, lonp-1, lpin-1, M117.3, mat-3, mbk-2, mel-28, mep-1,
mex-5, mex-6, mis-12, mom-2, mom-4, mom-5, mpdu-1, mpk-1, mys-1, nmy-2, nol-56, npp-12, npp-13, npp-19, npp-3, npp-8, npp-9, nra-1, oac-39, oga-1, ogt-1, par-2, par-3, par-5, pat-6,
pbo-1, pcyt-2.1, pkc-3, pop-1, pptr-1, prp-40, prx-5, puf-5, puf-6, puf-7, rab-6.1, rab-7, rad-51, ran-1, ran-2, rbx-1, rec-8, rike-1, rpn-1, rpn-2, rpn-3, rpn-6.1, rpn-7, rpn-8, rps-11,
rps-3, rps-8, rpt-6, rrf-1, sas-5, scc-3, sec-23, sep-1, snr-1, snr-2, snr-3, snr-4, snr-5, snr-6, snr-7, soc-1, spd-2, spd-5, spg-7, swt-4, symk-1, syp-1, tac-1, tag-342, trpp-3,
trr-1, ubc-12, ulp-2, unc-116, unc-45, unc-51, unc-60, unc-97, vha-6, vrk-1, wrm-1, xpo-1, Y110A7A.9, Y39G10AR.11, Y66D12A.13, Y71H2AL.2, Y73B3A.1, ZC262.7, zen-4, zyg-1, zyg-9

Gene set: protein subcellular localization variant WBPhenotype:0000436
